Bodily Secretions
Homo sapiens, miEAA, miRWalk Organs mature

microRNAs (31):
hsa-let-7d-5p, hsa-let-7f-5p, hsa-let-7g-5p, hsa-let-7i-5p, hsa-miR-107, hsa-miR-124-3p, hsa-miR-125a-5p, hsa-miR-125b-5p, hsa-miR-126-3p, hsa-miR-146a-5p, hsa-miR-15a-5p, hsa-miR-16-5p, hsa-miR-17-5p, hsa-miR-181a-5p, hsa-miR-184, hsa-miR-199a-5p, hsa-miR-19a-3p, hsa-miR-19b-3p, hsa-miR-20a-5p, hsa-miR-21-5p, hsa-miR-214-3p, hsa-miR-26a-5p, hsa-miR-29a-3p, hsa-miR-29b-3p, hsa-miR-30a-5p,
hsa-miR-33a-5p, hsa-miR-346, hsa-miR-375-3p, hsa-miR-378a-3p, hsa-miR-9-5p, hsa-miR-98-5p
